Organism: Xenopus laevis
Source: Alliance of Genome Resources disease annotations
Evidence codes: IEA electronic annotation

Associated genes (4):
- mthfr.L (methylenetetrahydrofolate reductase (NAD(P)H) L homeolog): implicated via orthology, IEA based on MTHFR (Hsa)
- mthfr.S (methylenetetrahydrofolate reductase (NAD(P)H) S homeolog): implicated via orthology, IEA based on MTHFR (Hsa)
- gstm1.S (glutathione S-transferase mu 1 S homeolog): implicated via orthology, IEA based on GSTM1 (Hsa)
- adamts13.L (ADAM metallopeptidase with thrombospondin type 1 motif 13 L homeolog): marker via orthology, IEA based on ADAMTS13 (Hsa)

Further genes annotated to more specific terms (1):
- sp110.L (SP110 nuclear body protein L homeolog)

Disease: hepatic veno-occlusive disease
A hepatic vascular disease that is characterized by obstruction of some of the small veins of the liver.
Identifier: DOID:0080177
Synonyms: hepatic veno-occlusive diseases; sinusoidal obstruction syndrome
Parent terms: is a hepatic vascular disease; is a Veno-Occlusive Disease
Child terms with annotated genes: hepatic venoocclusive disease with immunodeficiency (1)
